Transcription factor: ZNF764 (zinc finger protein 764)
Species: Homo sapiens
Database: ChEA3 tissue library, prostate
Content: genes co-expressed with the factor in samples of this tissue

Co-expressed genes (300):
ZNF771, ZFPM1, ZNF689, ZNF747, RNF40, TUFM, UQCC3, ZC2HC1C, FBXL15, MED16, DNAAF8, ZNF48, HSD17B1, NAIF1, ESS2, ITPK1, GFER, FAHD1, SLC2A8, LIPT2, CHID1, SOX12, UQCC6, HOXC9, IRF2BPL,
NOP9, RITA1, NLE1, TRAPPC2L, MRPS11, PPCDC, NTMT1, ALKBH7, PDRG1, ZNF497, FRAT1, PELI3, ANKRD16, PRPF6, TIMM13, CISD3, EPN3, KICS2, SLC5A2, U47924.6, PGP, ZNRD2, HDDC3, TRPM2, ZNF202,
ATG4D, THAP7, ECI1, DRC10, KHK, NR2C2AP, SLC46A1, SLC25A17, TRMT2A, CCDC137, CDADC1, SNRNP25, ZNF213, UBXN6, SF3B2, TM7SF2, NKPD1, DHRS13, DDX24, NSUN5, NKIRAS2, ZNHIT2, SPOUT1, ABHD4, KBTBD4,
DNAJC30, ANAPC7, P3H4, MARCHF9, SEZ6L2, DNLZ, MIEN1, ALKBH4, JMJD8, NT5M, TMEM223, MGMT, TIMM22, MCAT, FIBP, AMDHD2, JMJD4, TEX22, PARD6A, OR7E14P, CTU1, LENG1, POP5, GCDH, LRFN1,
ENKD1, NRL, TMEM186, ROM1, SURF2, ZNF830, PYCR3, ACADS, ORMDL2, MBD3, C1orf35, CIAO3, DCTN2, PPP2R2A, SFXN4, TMEM11, LRRC23, ZNF414, REM2, SLC37A4, FGFBP3, CCDC59, MRM3, FDX2, LIN7B,
TIMM8B, RBBP8NL, METRN, MPV17L2, DNAJB12, TLCD1, HAGHL, TIMM29, COPS6, BSPRY, SIL1, APEH, FAH, CTC-260F20.3, ARPC5L, NTHL1, RHBDD3, OAZ1, FRG1FP, ODAD4, RPL36, ZMYND15, TTC36, RPS26, PRMT2IP,
DBIL5P, NABP2, RABEPK, RPP38, GEMIN7, TKFC, CREB3, GDF11, CTCF, RPL28, SNRNP48, NUBP1, DRG1, GSC, KBTBD6, WDR25, MSRB1, PSMC5, C19orf25, ABC13-47488600E17.1, PHF23, AC007192.4, N4BP3, MVK, MRPL52,
MKRN9P, DALRD3, APRT, COIL, RNF187, RNF34, PIGM, EEF2KMT, MMAB, MRGBP, ZNF205, TRMT61A, POLR3K, DEAF1, MED19, ATP5F1D, RPF2, FAM86C2P, SCAND1, NUDT16L1, GGTA2P, ZNF696, PSMC3, TUT1, CYB5D2,
ARMC5, TERF2IP, TEDC1, KLHL26, TBL3, ZNF653, ZNF428, SLC25A11, IMP4, SNAI3, FOXP3, PHKG2, ELP5, RPL13A, TMEM161A, RP11-259G18.1, PIGX, ASPHD1, GINS2, SPATA2L, MPI, TDG, CTD-2192J16.22, NDUFS6, GET4,
SRSF8, RPL13, VPS33B, MAPK3, GSTZ1, PCYT2, ZNF777, ZNF688, FUZ, EME1, TYSND1, RP11-744K17.8, SRD5A3, DNASE2, DDX54, RNF208, CIB2, DMAC1, ALDH16A1, CCDC34, ARHGAP19-SLIT1, SUPT4H1, TSEN34, FGF22, CABP7,
P2RY11, DEGS2, PIAS4, RNASEK-C17orf49, ZNF668, SLC39A4, POLR2E, ELOB, NUBP2, BCDIN3D, CNP, GCC1, TGFBR3L, MIEF2, PCSK4, BAIAP3, MAP1S, KCTD5, ECE2, POC1A, RPL13AP3, CCDC102A, RP11-697E2.6, MED31, MXD3,
ST13P2, LRRC8E, GRB2, ZNF576, SMPD1, FAM174C, XXYLT1, C8orf82, CHD4, DHRS7B, HS3ST1, LRRC37A9P, C17orf67, APC2, NCR1, LRP3, TSEN54, SMDT1, SRP72, COG8, DGCR6, OGFOD2, CENPBD1P, EMC9, TRAPPC5
